Organism: Mus musculus
Source: MSigDB 2026.2.Mm, GO biological process

Members (11):
Atf4, Cebpb, Cldn3, Fgf23, Fgfr1, Fgfr4, Ros1, Sfrp4, Slc34a1, Stc2, Vdr

Gene list: GOBP_REGULATION_OF_PHOSPHATE_TRANSPORT
regulation of phosphate transport
Exact source: GO:0010966
